# proteoglycan binding

Organism: Homo sapiens
Source: Gene Ontology annotations
Aspect: molecular function
Evidence codes: IBA biological aspect of ancestor; IDA direct assay; IEA electronic annotation; IPI physical interaction; TAS traceable author statement

Binding to a proteoglycan, any glycoprotein in which the carbohydrate units are glycosaminoglycans.

Genes annotated directly (15):
- ADA2 (adenosine deaminase 2): enables, IDA PMID:20147294
- COL2A1 (collagen type II alpha 1 chain): enables, IDA PMID:29030641
- COL5A1 (collagen type V alpha 1 chain): enables, IPI with UniProtKB:Q00657 PMID:9099729
- COL5A3 (collagen type V alpha 3 chain): enables, IEA
- COMP (cartilage oligomeric matrix protein): enables, IDA PMID:29030641
- CTSB (cathepsin B): enables, IPI with UniProtKB:Q05793 PMID:22952693
- CTSK (cathepsin K): enables, IPI with UniProtKB:Q05793 PMID:22952693; IEA
- CTSL (cathepsin L): enables, IPI with UniProtKB:Q05793 PMID:22952693
- CTSS (cathepsin S): enables, IPI with UniProtKB:Q05793 PMID:22952693; IEA
- FCN2 (ficolin 2): enables, IDA PMID:8576206
- FN1 (fibronectin 1): enables, IDA PMID:29030641; IBA
- NID1 (nidogen 1): enables, IPI with UniProtKB:Q05793 PMID:22952693
- SLIT2 (slit guidance ligand 2): enables, IPI with UniProtKB:P35053 PMID:11375980
- THBS1 (thrombospondin 1): enables, TAS PMID:9304800
- ZG16B (zymogen granule protein 16B): enables, IDA PMID:37216558

Further genes annotated to more specific terms (25):
- AGRN (agrin)
- APOE (apolipoprotein E)
- APP (amyloid beta precursor protein)
- AZU1 (azurocidin 1)
- CFH (complement factor H)
- CHRD (chordin)
- DAG1 (dystroglycan 1)
- FBLN7 (fibulin 7)
- FGF20 (fibroblast growth factor 20)
- FST (follistatin)
- GPNMB (glycoprotein nmb)
- HPSE (heparanase)
- HPSE2 (heparanase 2 (inactive))
- HRG (histidine rich glycoprotein)
- ITGA2 (integrin subunit alpha 2)
- LPL (lipoprotein lipase)
- LRP1 (LDL receptor related protein 1)
- PLA2G2D (phospholipase A2 group IID)
- PTPRC (protein tyrosine phosphatase receptor type C)
- PTPRF (protein tyrosine phosphatase receptor type F)
- PTPRS (protein tyrosine phosphatase receptor type S)
- SDCBP (syndecan binding protein)
- SEMA5A (semaphorin 5A)
- SLIT1 (slit guidance ligand 1)
- TNC (tenascin C)

Identifier: GO:0043394
Parent terms: is a protein binding; is a carbohydrate derivative binding
Child terms with annotated genes: chondroitin sulfate proteoglycan binding (2); heparan sulfate proteoglycan binding (21); syndecan binding (6)
